# Addicted to cocaine

Organism: Homo sapiens
Source: DisGeNET, all sources
Class: Mental or Behavioral Dysfunction

Score 0.3 or more (3):
GRM2 GRM3 PER2

Score below 0.1, mostly text-mined (4):
- CNR1 (cannabinoid receptor 1)
- SMARCA1 (SNF2 related chromatin remodeling ATPase 1)
- SMARCA5 (SNF2 related chromatin remodeling ATPase 5)
- BAZ1A (bromodomain adjacent to zinc finger domain 1A)

UMLS: C0858355
